MYT1 (myelin transcription factor 1)
Homo sapiens, ChEA3 tissue library, other lower GI

Content: genes co-expressed with the factor in samples of this tissue

Co-expressed genes (300):
RIMS3, PHOX2B, ELAVL4, SLC5A7, TAGLN3, RET, STMN2, DCX, GRIK3, CHRNA3, TMEM178B, GAP43, NOL4, ANK2, KIF5C, HS3ST5, IGF2BP1, PKIA, RAB3C, SORCS3, ALK, RTN1, PLP1, DSCAM, GPC3,
ELAVL3, GAB1, FOXP2, SPOCK3, ACTL6B, NSG2, TRIM71, TUBB2B, NEDD4L, KIF1A, SYT4, PIRT, NRK, NCAM1, SCGN, GFRA1, MAB21L1, IGF2BP3, FOXA1, SEMA3D, KIAA0408, CACNA1E, SPTBN1, MEOX2, SHISA7,
MTSS1, PIEZO2, CDH19, FAM163A, KCNT2, SULT1E1, STMN4, CPLX2, PDE3A, SOX11, ARPP21, THRB, SLITRK1, CNTNAP2, RP3-422G23.4, ZNF804A, CELF3, CAMK4, EML4, FLRT3, GPC6, NGB, RP3-407E4.3, SH3GL3, LRRC55,
PHOX2A, TMEFF2, SCN7A, IGSF1, ASCL1, MEST, CHRM3, CDK6, ATP8A1, STOX2, PTPRZ1, CNTN6, NELL1, ATP1A3, PDE5A, PDE3B, RP11-466H18.1, TENM1, BMP5, RIMS4, IGSF3, KCNQ5, ENC1, CDON, SOX10,
PRPH, HMGA2, FSTL5, RARRES1, HMX2, TMOD2, FAT1, FAT4, INA, CHL1, ADGRL2, RBMS3, RLBP1, FBN2, IL1RAPL1, LRRN3, ZEB2, SGCD, ATP9A, LAMA4, APC, PAG1, NIPAL1, DCLK1, LRRTM3,
NXPH2, PEG10, EEIG2, SLC18A3, BMP2K, TSPAN6, FAT3, CCND2, ADD3, CTNNA3, DPYSL3, TUBA1A, MAMDC4, ARID3A, FZD7, KLHL23, HMGB1P28, REEP1, DMD, MAP2, MPDZ, PLAG1, EEF1A2, GALNT5, C3orf70,
KCNQ2, IGF2BP2, ZFHX4, CNTNAP5, EBF3, MEIS2, ANKRD50, CTNNB1, ST8SIA3, NEO1, COL20A1, NELL2, RP11-21G15.1, GRIK4, CRKL, NR3C1, PDE1A, LRATD1, FGFR3, LIFR, PPIAP22, PTGER3, KCNH8, MYLK, PITX2,
PRSS35, PLCE1, GDAP1L1, HADHAP1, PBX3, PLEKHA6, TNS3, VIP, KITLG, ZNF536, HEPH, RP11-160H12.3, ALDH18A1, AKAP6, MYO1B, PLOD2, MUC17, DRP2, RMND5A, HMX3, DUSP16, SCG2, NOS1, NECTIN3, MACIR,
PDE1C, ROBO2, LTA4H, HRH3, ST6GAL1, P2RX1, AMACR, PLAGL2, MAGI3, TSPAN3, HHIP, NYNRIN, ADGRL3, SH3BGRL2, SLITRK3, NOL4L, PLXNA2, IPO5, KCNH7, RP6-60B16.1, PRDM11, ATP8B1, PPP1R12B, CASK, NCAM2,
CILK1, NFU1P2, SNAP25, ISX, HCRTR1, ERBB3, IGSF9B, C2orf72, DLG2, EDIL3, SLITRK6, SEMA6A, ERLIN2, IGFBPL1, NWD2, WSCD2, ZNF521, POF1B, PPP1R3B, LDHAL6DP, NDUFB4P2, HNF4A, CLASP2, KCNS3, SGO1P1,
SEMA3C, CACNA1B, BMP3, PADI2, RBM17P2, ADGRG6, AKAP12, PAX4, INSM1, ANO6, GLCE, GCNT1, VSTM2A, GUCY1A1, RP11-119H12.4, GNG2, ANOS1, CACNG5, TRIM24, IRF2BP2, NEXMIF, PEG3, PANK3, EEF1A1P5, EGF,
GRK3, CNNM4, PGAP1, SLIT1, RP1-161N10.1, SYT13, SNRPEP2, ANKMY2, PCDH9, SLC8A3, RAPGEF2, CTD-2265D6.2, MCM4, TCF21, KLHL4, PCSK1, ASTN1, KANK4, TBC1D1, HIF3A, NRP2, RAVER2, FNDC9, AGT, PIK3C2B
